# ZFP82 (ZFP82 zinc finger protein)

Organism: Homo sapiens
Source: DoRothEA, low-confidence levels D and E
Confidence scale: A (highest, curated) to E (lowest, predicted from motifs or co-expression)

Confidence E, positive mode of regulation (558):
ABCA10, ACADVL, ACSS3, ACTA2, ADA2, ADAP1, ADGRF3, AIFM2, AK5, AKAP11, ALG1L1P, ALG2, ALYREF, AMELY, ANKRD17, ANKRD6, APOBEC2, APOBEC3C, AQP1, ARAF, ARHGEF1, ARHGEF10L, ARHGEF18, ARHGEF25, ARHGEF9,
ARL10, ARL14EP, ARMCX2, ARPC2, ARPC5L, ARSL, ARX, ASB18, ATF2, ATG13, ATP11B, ATP1B2, ATP6V0A2, ATP6V1H, B3GALNT1, BBS10, BCAS3, BCL11A, BCL2L14, BEND2, BEND5, BLTP1, BMI1, BOD1L1, BOK,
C10orf62, C1QTNF6, C20orf202, C2orf42, C3orf18, CAB39L, CALD1, CAPN6, CASP12, CCDC158, CCDC181, CCDC7, CCM2, CCRL2, CD2, CD226, CD274, CD58, CDH18, CDK11A, CDK11B, CDKL2, CELA2A, CELSR3, CERKL,
CES5A, CFAP61, CHCHD2, CHD5, CHD9, CHRM3, CHRNB4, CHST10, CHST14, CIBAR1, CLC, CLDN34, CLEC19A, CNOT4, CNPY4, CNTNAP4, COL4A3, COL6A3, COL6A5, COTL1, CPAP, CPM, CRNKL1, CSF1R, CSF2RA,
CSMD1, CSTF2, CTBP2, CXXC4, CYSTM1, DCAF5, DCDC1, DCLRE1A, DCN, DCP1B, DEFB108B, DENND10, DIO1, DKK3, DMTN, DNAH6, DNMT3B, DOCK1, DRD2, DTNA, DYNC2LI1, DZIP3, EFNB3, EIF2AK2, EIF3A,
EIPR1, ELAPOR2, ELL, EOMES, EPCAM, ERBB3, ERICH6B, EVX2, EXOC6, EXT2, EXTL2, EZH1, FAM107B, FAM13B, FAM177B, FAM228A, FAM228B, FANCF, FCER1G, FEZ2, FGF12, FGR, FIGLA, FKBP7, FOCAD,
FOXI1, FOXP2, FPR2, GABRA3, GABRQ, GAD2, GARNL3, GDA, GDF9, GDI2, GHRL, GIN1, GK2, GLIS3, GMCL1, GNGT1, GNRHR, GOPC, GPRASP3, GPRC5B, GPSM3, GPX1, GTF2E1, GTF3A, GTF3C1,
HARBI1, HBD, HEXIM2, HINT2, HIP1R, HJV, HKDC1, HLA-C, HLTF, HNRNPAB, HOMEZ, HOXA2, HPS6, ICE2, IDH3A, IFI16, IFIT5, IFT38, IKZF2, IL11, IL24, INTS11, IQSEC3, IRS4, ISG15,
ITFG1, ITGB1BP1, ITSN2, KATNIP, KBTBD6, KBTBD7, KCNIP3, KCNJ6, KCNMB2, KCNMB3, KCTD14, KDM3B, KIF14, KIF21A, KIF3A, KIR2DS3, KIR2DS4, KLHL9, KPNA5, KRTAP20-1, KRTAP5-11, KRTAP5-2, L3MBTL2, LAT2, LCA5,
LIPK, LIPT1, LIX1L, LMNA, LRIF1, LRRC2, LRRC24, LRRC30, LRRC49, LYPD5, MACC1, MAEA, MAGEE2, MAGEH1, MAGI2, MAP10, MAP3K5, MAP6, MARS1, MARVELD2, MCF2L2, MEA1, MEAF6, MECOM, MED17,
MEIS1, MET, MEX3A, MGAT4C, MIR1915HG, MOV10L1, MPP7, MSANTD4, MT1M, MTERF1, MTIF2, MTSS1, MUSTN1, MYBPC3, MYH7B, MYO16, MYOZ2, NACA2, NCAN, NCBP3, NDP, NETO2, NEUROD4, NFATC4, NFIB,
NHLRC2, NIBAN3, NIPSNAP2, NKAIN1, NKAIN2, NKAP, NLGN4Y, NLRP2, NLRP7, NMT2, NOX3, NPR1, NUP93, NXPE3, OBI1, OOSP2, OPRPN, OR1E1, OR2W1, OR4M1, OR4M2, OR5AP2, OR7E24, OSBPL3, OSBPL6,
OSBPL8, OST4, PARP11, PARP12, PATJ, PBX1, PCDHB16, PCDHB7, PCP4, PDE11A, PDGFB, PDK3, PEG3, PEX5L, PGA3, PHLDB1, PHTF1, PI16, PIGR, PIP4K2B, PITX3, PJA1, PKD2L1, PLCB1, PLEKHA7,
PLPPR2, PNPLA1, POLR3H, POP1, POU6F2, PPARG, PPFIA2, PPFIBP2, PPIAL4C, PPIAL4F, PPIAL4G, PPP1R12C, PPP1R14A, PPP1R37, PPP3CA, PPP3CB, PRH1, PRICKLE1, PRKAR1A, PRKN, PRR14L, PRSS55, PSAP, PSIP1, PTP4A1,
PTPRO, PWWP2A, PZP, RAB28, RAB3IP, RAB4B, RABL3, RALBP1, RARB, RB1, RBM26, RCN2, RECK, RFTN2, RGL4, RIC8B, RIDA, RPL10, RPN2, RSPO3, RTBDN, RTL9, RUNX1T1, RUNX3, RUSF1,
RXFP1, SCAMP1, SCD, SCMH1, SCN3B, SCNN1B, SCRN3, SEC16B, SEC24B, SELP, SENP8, SERPINA3, SERPINA6, SEZ6, SEZ6L, SFI1, SH2D2A, SH2D4B, SIGLEC12, SIGLEC15, SIX3, SLC16A12, SLC22A14, SLC26A4, SLC26A7,
SLC29A4, SLC2A5, SLC35F3, SLC36A1, SLC39A5, SLC9A8, SLC9C2, SLCO1A2, SLMAP, SMIM10, SMIM9, SNRK, SNRNP25, SNRPN, SORBS2, SP140L, SP7, SPARC, SPATA13, SPATA18, SPATA4, SPIDR, SPIN4, SPP2, SPRR1A,
SSBP2, SSU72, STARD3, STAT5A, STEAP2, STK11IP, SVIL, SYNPO2, TAF1A, TAGLN2, TARBP2, TAS2R20, TCEANC, TFEC, TICAM2, TIPARP, TMEM71, TNF, TNFRSF10B, TNFSF10, TNK2, TNRC6A, TNS1, TNS2, TPTE2,
TRAPPC9, TRIM8, TSC22D3, TTC1, TTYH1, TTYH3, UBA1, UBA5, UBE2K, UBTFL1, UNC50, UPK1B, USP17L1, USP17L3, USP46, USP51, VAPA, VARS2, VIRMA, VPS51, VTI1A, WDCP, WDR25, WDR44, WDR72,
WIPF3, WNT4, WWC1, XPNPEP2, ZBED8L, ZBTB49, ZCCHC4, ZDHHC23, ZFP14, ZFP28, ZFP30, ZFP37, ZFP69, ZFP90, ZIM2, ZKSCAN4, ZKSCAN7, ZNF114, ZNF135, ZNF14, ZNF180, ZNF181, ZNF2, ZNF214, ZNF225,
ZNF236, ZNF239, ZNF250, ZNF251, ZNF253, ZNF260, ZNF274, ZNF275, ZNF280D, ZNF285, ZNF286A, ZNF30, ZNF32, ZNF320, ZNF329, ZNF354C, ZNF365, ZNF382, ZNF415, ZNF420, ZNF443, ZNF445, ZNF454, ZNF470, ZNF493,
ZNF501, ZNF502, ZNF510, ZNF527, ZNF549, ZNF568, ZNF569, ZNF570, ZNF571, ZNF582, ZNF585B, ZNF599, ZNF607, ZNF610, ZNF613, ZNF614, ZNF616, ZNF623, ZNF624, ZNF626, ZNF660, ZNF671, ZNF766, ZNF780B, ZNF781,
ZNF788P, ZNF790, ZNF816, ZNF835, ZNF879, ZSCAN12, ZSCAN20, ZSCAN26
